GO term: DNA repair-dependent chromatin remodeling
Species: Candida albicans SC5314
Database: Gene Ontology annotations
Description: A chromatin remodeling process that allows DNA repair enzyme to access genomic DNA and repair DNA lesions.
Identifier: GO:0140861
Synonyms: DNA damage-dependent chromatin remodelling
Parent terms: is a chromatin remodeling; part of DNA damage response
Aspect: biological process
Evidence codes: IBA biological aspect of ancestor; IEA electronic annotation; IMP mutant phenotype

Genes annotated directly (5):
- BDF1 (chromatin-binding protein): acts upstream of or within, IEA
- ESA1 (NuA4 histone acetyltransferase complex catalytic subunit): acts upstream of or within, IEA
- HAT1 (histone acetyltransferase catalytic subunit): acts upstream of or within, IMP PMID:23075292
- HAT2 (Hat2p): acts upstream of or within, IMP PMID:23075292
- TRA1 (histone acetyltransferase): involved in, IBA
